Organism: Homo sapiens
Source: DSigDB
Evidence: kinase inhibitor profiling, GSK panel

Targets (4):
- ABL1 (ABL proto-oncogene 1, non-receptor tyrosine kinase): 12.27% of control activity at 1uM
- CDK2 (cyclin dependent kinase 2): -7.8% of control activity at 1uM
- GSK3A (glycogen synthase kinase 3 alpha): 14.32% of control activity at 1uM
- LTK (leukocyte receptor tyrosine kinase): 8.44% of control activity at 1uM

Compound: SB-725317
